Compounds and their targets, DGIdb
Organism: Homo sapiens

LATANOPROST (FREE ACID FORM): PTGFR (agonist; GuideToPharmacology)
13,14-DIHYDRO-16-M-CHLOROPHENOXY-W-TETRANOR-PGF1α: PTGFR (agonist; GuideToPharmacology)
SULPROSTONE: PTGFR (agonist; GuideToPharmacology); PTGER1 (agonist; GuideToPharmacology); PTGER3 (agonist; GuideToPharmacology)
BIMATOPROST (FREE ACID FORM): PTGFR (agonist; GuideToPharmacology, TTD)
AS604872: PTGFR (inhibitor; GuideToPharmacology)
BAY-6672: PTGFR (inhibitor; GuideToPharmacology)
DINOPROST TROMETHAMINE: PTGIR (TEND, TTD, TdgClinicalTrial); PTGFR (agonist; ChEMBL); SLC5A7 (DTC)
TREPROSTINIL DIOLAMINE: PTGIR (agonist; ChEMBL)
EPOPROSTENOL SODIUM: PTGIR (agonist; ChEMBL)
ESUBERAPROST: PTGIR (agonist; ChEMBL, GuideToPharmacology, TTD)
SELEXIPAG: PTGIR (agonist; ChEMBL, GuideToPharmacology, TTD, TdgClinicalTrial)
RALINEPAG: PTGIR (agonist; ChEMBL, TTD)
FR181157: PTGIR (agonist; GuideToPharmacology)
TAPROSTENE: PTGIR (agonist; GuideToPharmacology)
AFP-07: PTGIR (agonist; GuideToPharmacology)
EP 157: PTGIR (agonist; GuideToPharmacology)
FK-788: PTGIR (agonist; GuideToPharmacology)
[3H]ILOPROST: PTGIR (agonist; GuideToPharmacology)
TEI-9063: PTGIR (agonist; GuideToPharmacology)
BMY 45778: PTGIR (agonist; GuideToPharmacology)
EPOPROSTENOL: PTGIR (agonist; GuideToPharmacology, TEND, TTD, TdgClinicalTrial); PTGER1 (agonist; GuideToPharmacology); PTGER4 (agonist; GuideToPharmacology)
BERAPROST: PTGIR (agonist; GuideToPharmacology, TdgClinicalTrial); PTGER4 (agonist; GuideToPharmacology); PTGER3 (agonist; GuideToPharmacology)
CAY10441: PTGIR (inhibitor; GuideToPharmacology)
BAY-73-1449: PTGIR (inhibitor; GuideToPharmacology)
RO3244794: PTGIR (inhibitor; GuideToPharmacology)
COMPOUND 7P [PMID: 7861416]: PTGIS (inhibitor; GuideToPharmacology); TBXAS1 (inhibitor; GuideToPharmacology)
E163: PTGS1 (DTC); PTGS2 (DTC)
SALSALATE: PTGS1 (TEND, TdgClinicalTrial); PTGS2 (TEND, TdgClinicalTrial)
MOFEZOLAC: PTGS1 (inhibitor; ChEMBL)
ANTIPYRINE: PTGS1 (inhibitor; ChEMBL)
ALCLOFENAC: PTGS1 (inhibitor; ChEMBL); AR (DTC)
TOLMETIN SODIUM: PTGS1 (inhibitor; ChEMBL); HPGD (DTC); PTGS2 (inhibitor; ChEMBL)
DICLOFENAC POTASSIUM: PTGS1 (inhibitor; ChEMBL); PTGS2 (inhibitor; ChEMBL)
LOXOPROFEN: PTGS1 (inhibitor; ChEMBL); PTGS2 (inhibitor; ChEMBL)
OXAPROZIN POTASSIUM: PTGS1 (inhibitor; ChEMBL); PTGS2 (inhibitor; ChEMBL)
INDOMETHACIN SODIUM: PTGS1 (inhibitor; ChEMBL); PTGS2 (inhibitor; ChEMBL)
BROMFENAC SODIUM: PTGS1 (inhibitor; ChEMBL); PTGS2 (inhibitor; ChEMBL)
DICLOFENAC ETALHYALURONATE SODIUM: PTGS1 (inhibitor; ChEMBL); PTGS2 (inhibitor; ChEMBL)
CLOMETACIN: PTGS1 (inhibitor; ChEMBL); PTGS2 (inhibitor; ChEMBL)
FLURBIPROFEN SODIUM: PTGS1 (inhibitor; ChEMBL); PTGS2 (inhibitor; ChEMBL)
